GO term: cadmium ion transport
Species: Candida tropicalis MYA-3404
Database: Gene Ontology annotations
Description: The directed movement of cadmium (Cd) ions into, out of or within a cell, or between cells, by means of some agent such as a transporter or pore.
Identifier: GO:0015691
Synonyms: cadmium transport
Parent terms: is a transition metal ion transport
Aspect: biological process
Evidence codes: IEA electronic annotation

Genes annotated directly (1):
- CRP1 (Crp1p): acts upstream of or within, IEA
